microRNA set: ZNF354A
Species: Homo sapiens
Database: miEAA, miRTarBase mature

microRNAs (2):
- hsa-miR-197-3p
- hsa-miR-484
